DrugBank Drug Targets
Organism: Homo sapiens
Source: Harmonizome
Sets of proteins targeted by drugs by manual literature curation

PRSS3 (Guanidine-3-Propanol)
SLC15A1, SLC15A2, SLC22A5, SLC22A6 (Cefradine)
ADORA1, ADORA3, CYP2E1, HDAC2, PDE3A (Aminophylline)
CYP19A1, GNRHR, LHCGR (Buserelin)
HDAC1, HDAC2, HDAC3, HDAC6, HDAC8 (Vorinostat)
ACHE ((R)-tacrine(10)-hupyridone)
DDC, SLC36A2 (Cycloserine)
PYGM ((3R,4R,5R)-5-(HYDROXYMETHYL)-1-(3-PHENYLPROPYL)PIPERIDINE-3,4-DIOL)
GUCY2C (Linaclotide)
CALCR (Salmon Calcitonin)
NCOA1, VDR ((1R,3R)-5-[(2E)-3-{(1S,3R)-2,2,3-trimethyl-3-[6,6,6-trifluoro-5-hydroxy-5-(trifluoromethyl)hex-3-yn-1-yl]cyclopentyl}prop-2-en-1-ylidene]cyclohexane-1,3-diol)
TNF (Infliximab)
PIM1 (5,7-DIHYDROXY-2-(3,4,5-TRIHYDROXYPHENYL)-4H-CHROMEN-4-ONE; Flavone hydroxylated at positions 3', 4', 5, 5' and 7. (Chemical Entities of Biological Interest Ontology, CHEBI_507499))
CHEK1 (4-[3-(1H-BENZIMIDAZOL-2-YL)-1H-INDAZOL-6-YL]-2-METHOXYPHENOL)
ALB, CYP2B6, SCN5A (Fosphenytoin)
REN (Enalkiren; A peptide that has formula C35H56N6O6. (Chemical Entities of Biological Interest Ontology, CHEBI_4787))
GSTA3 (GSHNA)
TTR (5-aminonaphthalene-1-sulfonic acid)
GBA1 ((2R,3R,4R,5S)-2-(HYDROXYMETHYL)-1-NONYLPIPERIDINE-3,4,5-TRIOL; A hydroxypiperidine that is deoxynojirimycin (duvoglustat) in which the amino hydrogen is replaced by a nonyl group. (Chemical Entities of Biological Interest Ontology, CHEBI_76399))
ABCB11, ABCG2, SLC22A11, SLC22A6, SLC22A8 (Novobiocin)
PLAT (5-(DIMETHYLAMINO)-2-NAPHTHALENESULFONIC ACID)
NOS3 (S-Isopropyl-Isothiourea)
BCL2, TUBB1 (E7389)
CFD (Isatoic Anhydride)
NR3C1 (Prednicarbate)
ACE, SLC15A1, SLC15A2 (Quinapril; An isoquinoline that has formula C25H30N2O5. (Chemical Entities of Biological Interest Ontology, CHEBI_8713))
GRIN1, GRIN2B (Ifenprodil)
ABCB1, CYP19A1, CYP3A4, NR3C1 (Betamethasone; A glucocorticoid that has formula C22H29FO5. (Chemical Entities of Biological Interest Ontology, CHEBI_3077))
CYP1A1, CYP1B1, CYP2C8, CYP2C9, CYP2D6, HNMT (Amodiaquine)
EGF, EPHB4, ERBB2 (XL647)
